cataract 1 multiple types
Mus musculus, Alliance of Genome Resources disease annotations

A cataract that has material basis in heterozygous mutation in the gene encoding the alpha-8 subunit of the gap junction protein (GJA8) on chromosome 1q21.

Identifier: DOID:0110231
Synonyms: CAE1; CATARACT 1, MULTIPLE TYPES, WITH OR WITHOUT MICROCORNEA; Cataract, Duffy-Linked; Cataract, Zonular Pulverulent 1; CTRCT1; CZP
Parent terms: is a autosomal dominant disease; is a cataract
Evidence codes: IEA electronic annotation; TAS traceable author statement

Associated genes (1):
- Gja8 (gap junction protein, alpha 8): implicated, TAS (Gja8<tm1Paul>) PMID:9813099; TAS (Gja8<No2>); TAS (Gja8<R205G>) PMID:23300808 | implicated via orthology, IEA based on GJA8 (Hsa), Gja8 (Rno)
